Organism: Homo sapiens
Source: Harmonizome dataset GO Biological Process Annotations 2023
Set type: biological process
Association: gene-biological process associations from curated gene annotations
Measurement: association by literature curation

Genes (72):
C1GALT1, IFT54, IFT25, ITGA8, SOX4, MME, TFAP2A, HAS2, CYP4A22, HNF1B, PAX8, FOXC1, NPHP3, CEP290, GDF6, TFAP2B, GATA3, PRKX, TGFB2, NF1, SULF1, STRA6, HELLS, SHH, OSR2,
ZBTB16, PROX1, BMP7, ZNG1A, CTSH, OXSR1, PYGO1, GDNF, PAX2, HYAL2, BAG6, IFT27, BMP4, KANK2, GREB1L, PCSK5, FGF8, NIPBL, SULF2, PKD1, PYGO2, WT1, REN, CENPF, ACE,
SIX1, SOX17, AGTR1, SIX2, IFT88, ARL3, AGT, PCSK9, SALL1, CYP4A11, CITED1, WFS1, GLI2, LHX1, LRP4, VANGL2, ROBO2, TGFBR1, FGF10, WNT4, VEGFA, TCF21

Gene set: kidney development
The process whose specific outcome is the progression of the kidney over time, from its formation to the mature structure. The kidney is an organ that filters the blood and/or excretes the end products of body metabolism in the form of urine. (Gene Ontology, GO_0001822)
Link: http://amigo.geneontology.org/amigo/term/GO_0001822
